# A431 Nuclear N1 30609389

Organism: Homo sapiens
Source: Enrichr library SubCell BarCode
Set type: proteins located in a subcellular compartment
Resource: http://www.subcellbarcode.org/

Genes (598):
ACTR5, ADAM23, AGO1, AGO2, AGO3, AGO4, AKAP8, ALKBH2, ANAPC16, ANAPC2, ANAPC7, AP1G1, APOBEC3C, APOBEC3G, AQR, ARID4B, ASF1A, ASF1B, ASTE1, ASXL1, ASXL2, ATXN7L3, B3GNT5, BAP1, BBS4,
BBX, BCAS2, BDP1, BEND7, BICRAL, BLM, BRMS1, BRMS1L, BTBD10, BTBD2, C18ORF21, C1D, C1R, C2orf42, CASC3, CCAR2, CCDC106, CCDC12, CCNC, CCNG2, CDC23, CDC5L, CDK13, CDK8, CDO1,
CELF1, CEP131, CEP20, CHD3, CHLSN, CMAS, CMSS1, CNOT9, COG2, COP1, CRAMP1, CREBZF, CRNKL1, CSNK1E, CTCF, DCAF12, DCAF4, DCP2, DDX20, DDX23, DDX55, DDX60, DDX60L, DGCR8, DHX15,
DHX36, DHX57, DHX9, DMAP1, E2F6, EDC4, EED, EFTUD2, EIF2AK2, ELAVL2, EME1, EMSY, EP400, EPC1, EPC2, ERCC6, ERI1, EXOSC1, EXOSC10, EXOSC2, EXOSC3, EXOSC4, EXOSC5, EXOSC6, EXOSC7,
EXOSC8, EXOSC9, EZH2, FAM111A, FAM111B, FAM120A, FAM120C, FANCL, FANCM, FBXL14, FBXO45, FIZ1, FUBP3, FUCA2, FXR2, FYRD1, GATAD1, GEMIN2, GEMIN4, GEMIN6, GEMIN8, GID4, GIN1, GLB1, GLYR1,
GON4L, GPATCH3, GRWD1, GTF3C4, GTF3C5, GZF1, H1-10, HDAC11, HEATR3, HELZ, HELZ2, HERC5, HJURP, HNRNPA0, HNRNPAB, HNRNPD, HNRNPM, HNRNPUL1, HOXA4, HP1BP3, IBTK, ICE1, IGF2BP2, IGF2BP3, IGHMBP2,
ING1, ING2, ING3, INO80D, INO80E, INTS1, INTS10, INTS11, INTS12, INTS2, INTS4, INTS6, INTS7, INTS8, JARID2, KANSL2, KANSL3, KAT2A, KAT2B, KAT5, KDM5A, KIF18A, KIF20B, KIN, KLHL12,
KLHL8, KMT2C, KRABD3, KRT17, KRT73, KRT75, LARP4B, LRG1, LSM10, LSM11, LSM6, MAP3K1, MARF1, MBD4, MBTD1, MCRS1, MED1, MED10, MED11, MED12, MED13, MED13L, MED14, MED16, MED17,
MED19, MED20, MED21, MED22, MED23, MED24, MED25, MED26, MED27, MED28, MED29, MED30, MED31, MED4, MED6, MED7, MED8, MED9, METTL16, MKRN1, MOV10, MPHOSPH6, MRTO4, MSI2, MSL2,
MSL3, MTBP, MTHFSD, MTREX, MUS81, MVP, MYEF2, MYNN, NBPF1, NCBP1, NCBP2, NEIL1, NIP7, NPAT, NPM1, NPM3, NSD1, NSD2, NSUN2, NSUN5, NUCLEOLIN, NUMA1, OASL, PABPC4, PABPC4L,
PALB2, PARP2, PATZ1, PCM1, PHC1, PHF10, PHF12, PHF6, PIGL, PLRG1, POLH, POLQ, POLR1A, POLR1B, POLR1D, POLR1E, POLR1G, POLR1H, POLR2E, POLR2L, POLR3A, POLR3B, POLR3C, POLR3D, POLR3E,
POLR3F, POLR3H, POP1, POP4, POP5, POP7, PPIE, PPP1R3F, PRDM15, PRKACG, PRKRA, PRP4K, PRPF19, PRPF3, PRPF31, PRPF4, PRPF6, PRPF8, PRRC1, PTBP1, PURA, PURB, PWP1, RANBP10, RBM10,
RBM3, RBM42, RBM43, RBM47, RBM4B, RBM7, RBMS1, RBMS3, RC3H2, RECQL4, RECQL5, REPIN1, REST, RETREG3, RFC1, RFC2, RFC3, RINT1, RIOX2, RMP64, RPL10A, RPL11, RPL12, RPL13, RPL13A,
RPL14, RPL15, RPL18, RPL18A, RPL19, RPL21, RPL22, RPL22L1, RPL27, RPL27A, RPL28, RPL29, RPL3, RPL30, RPL31, RPL32, RPL34, RPL35, RPL35A, RPL36, RPL37, RPL37A, RPL3L, RPL4, RPL5,
RPL6, RPL7, RPL7A, RPL8, RPL9, RPLP0, RPLP1, RPLP2, RPP14, RPP25, RPP25L, RPP30, RPP38, RPP40, RPS10, RPS11, RPS13, RPS14, RPS15, RPS16, RPS18, RPS19, RPS2, RPS20, RPS25,
RPS28, RPS29, RPS3, RPS3A, RPS5, RPS6, RPS7, RPS8, RRAGA, RRN3, RSBN1, RSBN1L, RUSC1, SAMD4A, SAMD4B, SAP130, SAP30, SART3, SCAI, SCG2, SEC23A, SECISBP2L, SENP5, SFI1, SHPRH,
SIN3A, SIN3B, SINHCAF, SLC35A3, SLC71A1, SLX4, SNRNP200, SNRPA1, SP110, SPATS2, SPATS2L, SPRYD3, SRP14, SRP9, SRPK1, SRPK2, SRSF1, SRSF3, SRSF4, SRSF5, SRSF6, SRSF7, SS18L2, SSX2IP, STAU1,
STAU2, SUPT20H, SUPT3H, SUZ12, SYF2, TADA1, TAF1B, TAF1C, TAF5L, TAF6L, TASP1, TEDC2, TEP1, TFPT, THAP11, THAP4, THAP5, THAP7, THOC1, THOC2, THOC5, THOC6, THOC7, TICRR, TIMP1,
TMEM184B, TOE1, TOPORS, TPGS1, TPP2, TRANK1, TRIM27, TRIM56, TRMT1L, TRMT2A, TRMT6, TRMT61A, TRRAP, TSKU, TSPYL1, TTC23, TUBE1, TUBG1, TUT7, TXNL4A, UBR5, UPF1, USP39, UTP23, WDR24,
WDR25, WDR26, WRN, XAB2, XRN2, YBX1, YBX3, YTHDC2, YTHDF1, YY1AP1, ZBED6, ZBTB11, ZBTB17, ZBTB21, ZBTB24, ZBTB41, ZC3H10, ZC3H11A, ZC3H14, ZC3H6, ZC3H7B, ZC3H8, ZCCHC3, ZCCHC4, ZCCHC8,
ZCRB1, ZFAT, ZFC3H1, ZFP64, ZFP90, ZKSCAN2, ZKSCAN4, ZKSCAN8, ZMAT3, ZMYND8, ZNF101, ZNF112, ZNF12, ZNF121, ZNF124, ZNF160, ZNF180, ZNF184, ZNF189, ZNF197, ZNF20, ZNF225, ZNF250, ZNF264, ZNF275,
ZNF302, ZNF304, ZNF317, ZNF324, ZNF324B, ZNF335, ZNF33B, ZNF343, ZNF346, ZNF354A, ZNF385A, ZNF397, ZNF407, ZNF417, ZNF426, ZNF440, ZNF449, ZNF462, ZNF468, ZNF470, ZNF473, ZNF48, ZNF480, ZNF484, ZNF490,
ZNF510, ZNF543, ZNF554, ZNF556, ZNF557, ZNF561, ZNF562, ZNF567, ZNF568, ZNF57, ZNF574, ZNF583, ZNF584, ZNF587B, ZNF592, ZNF600, ZNF607, ZNF611, ZNF616, ZNF624, ZNF627, ZNF629, ZNF648, ZNF649, ZNF652,
ZNF653, ZNF668, ZNF670, ZNF687, ZNF692, ZNF7, ZNF71, ZNF766, ZNF768, ZNF770, ZNF771, ZNF773, ZNF808, ZNF845, ZNF852, ZNHIT6, ZRANB3, ZSCAN21, ZSCAN25, ZSCAN30, ZSCAN31, ZSCAN5A, ZXDC
